DECYNIUM 22
Homo sapiens, DGIdb

Targets (23):
- ALPG (alkaline phosphatase, germ cell): DTC
- APOBEC3F (apolipoprotein B mRNA editing enzyme catalytic subunit 3F): DTC
- APOBEC3G (apolipoprotein B mRNA editing enzyme catalytic subunit 3G): DTC
- ATXN2 (ataxin 2): DTC
- CBX1 (chromobox 1): DTC
- EHMT2 (euchromatic histone lysine methyltransferase 2): DTC
- FEN1 (flap structure-specific endonuclease 1): DTC
- HTT (huntingtin): DTC
- IDH1 (isocitrate dehydrogenase (NADP(+)) 1): DTC
- KDM4A (lysine demethylase 4A): DTC
- MAPT (microtubule associated protein tau): DTC
- NFE2L2 (NFE2 like bZIP transcription factor 2): DTC
- NPSR1 (neuropeptide S receptor 1): DTC
- PKM (pyruvate kinase M1/2): DTC
- POLB (DNA polymerase beta): DTC
- POLH (DNA polymerase eta): DTC
- RACGAP1 (Rac GTPase activating protein 1): DTC
- RECQL (RecQ like helicase): DTC
- S1PR2 (sphingosine-1-phosphate receptor 2): DTC
- SLC22A2 (solute carrier family 22 member 2): inhibitor; GuideToPharmacology
- SLC29A4 (solute carrier family 29 member 4): inhibitor; GuideToPharmacology
- SMAD3 (SMAD family member 3): DTC
- WRN (WRN RecQ like helicase): DTC
